Organism: Xenopus laevis
Source: Alliance of Genome Resources disease annotations
Evidence codes: IEA electronic annotation

Associated genes (2):
- ggt1.L (gamma-glutamyltransferase 1 L homeolog): implicated via orthology, IEA based on GGT1 (Hsa)
- ggt1.S (gamma-glutamyltransferase 1 S homeolog): implicated via orthology, IEA based on GGT1 (Hsa)

Disease: gamma-glutamyl transpeptidase deficiency
An amino acid metabolic disorder characterized by accumulation of glutathione in the plasma and urine that has material basis in homozygous or compound heterozygous mutation in GGT1 on 22q11.23.
Identifier: DOID:0111257
Synonyms: gamma-glutamyl transferase deficiency; gamma-glutamyltransferase deficiency; Gamma-glutamyltranspeptidase deficiency; GGT1 deficiency; GGT DEFICIENCY; Glutathionuria
Parent terms: is a autosomal recessive disease; is a amino acid metabolic disorder
